Organism: Homo sapiens
Source: Harmonizome dataset GO Biological Process Annotations 2025
Set type: biological process
Association: gene-biological process associations from curated gene annotations
Measurement: association by literature curation

Genes (14):
CHAC1, CHAC2, GAMT, GATM, GCLC, GCLM, GGT1, HAGH, MGST2, PLOD2, PLSCR1, PTDSS1, PTDSS2, ST20-MTHFS

Gene set: modified amino acid biosynthetic process
Link: http://amigo.geneontology.org/amigo/term/GO:0042398
